Organism: Homo sapiens
Source: singleCellBase
Tissue: Liver

Markers, PMID 31669305 (1):
- ACTA2 (actin alpha 2, smooth muscle)

Cell type: Stromal cells, Liver
Subtypes: Tumor associated stromal cells
Papers: Single cell RNA sequencing identifies YAP1-dependent hepatic mesothelial progenitors in fibrolamellar carcinoma
